Gene set: PMC10273736__F2
Species: Homo sapiens
Database: Harmonizome dataset PFOCR Pathway Figure Associations 2024
Description: Review of Duhuo Jisheng decoction mechanisms in intervertebral disc degeneration in vitro and animal studies (Pathway Figure Optical Character Recognition, )
Study: PMC10273736
Link: https://pfocr.wikipathways.org/figures/PMC10273736__F2.html
Set type: pathway
Association: protein-pathway associations extracted from figures in published literature
Measurement: association by literature curation

Genes (25):
IRAK4, CNTF, TRAF3, LBP, MYD88, LAT, TRAF2, IRAK1, MT-CO2, XIAP, EDAR, LTB, BLNK, NGF, ATM, CYLD, BCR, TLR4, SYK, CD14, LTA, TIRAP, EGF, TRAF6, TRIM25
